Photosystem
Homo sapiens, Enrichr library Jensen COMPARTMENTS

Set type: proteins located in a subcellular compartment
Resource: http://compartments.jensenlab.org/

Genes (249):
CA1, TAP1, PSEN1, CDIPT, CELF3, PPCS, HTRA1, ME1, CLCN2, GFM2, PGAP3, SERPINA1, SPMAP2, PERP, SAMHD1, RPL22, ARPP21, CPA2, TPO, ETHE1, CALM1, MT-TK, RFX6, CACNB3, CDIP1,
ALDH18A1, NOC2L, F2, ATP7A, ALB, DRAM2, ACTA2, PGP, MT-TE, CYCS, PRDX5, LRRC4C, CA2, LGALS3BP, NADK, MN1, SH3TC2, PAF1, XPNPEP3, MESD, FDX1, PSCA, SLCO2A1, PPIH, NIFK,
HCFC1, RETSAT, ITGA2, HCCS, BMPR2, FBP1, BLID, LRP5, PSG2, CHRDL2, HSPA6, MIDN, RANGRF, KIFBP, SMAD4, CLPS, SNRNP40, INF2, FAAH, RNH1, LTBP3, DGAT2L6, KCNF1, GAPDH, MT-TH,
GDPGP1, DNPH1, SRI, SLC13A4, NAB1, PPP1R14C, FLT1, LY6K, WDFY2, PRDM10, WDTC1, ATP12A, NLRP3, LZTR1, PSD4, CYP26A1, FEN1, BFSP2, CHIC2, RIT2, EPHA2, TXN, AK9, SPTA1, NAT8,
GSR, LLGL1, TAB2, CTU1, TP63, CLPP, FBP2, CEP170, CALM2, MT-TV, MYBPH, ADAMTS2, SNAI2, RPS14, MT-CYB, SLC39A5, STOM, C3orf18, PPOX, TAB1, APEX1, XK, SPIN3, REXO1L1P, GNAL,
LRRC25, RPS18, NABP1, TGM4, NAA38, KRT86, KRT33A, C4BPA, UNK, ID1, HOXC6, AP4M1, EFS, KRT23, CARS2, DHRS2, PHIP, GPR152, TRS-AGA2, BLVRB, ACKR5, DET1, MT-TG, PIN1, BPHL,
PDCD6IP, C1orf210, CALM3, MGAM, GPX5, XPNPEP1, DHRS4, RHO, STAG1, SRP54, PTCHD3, ATP5PF, HSPD1, PDF, PRDX6, EPHB2, AVPR2, BRF1, RUNX1T1, PRODH, GPX2, TALDO1, AKTIP, YJU2B, NADK2,
ARHGEF4, PSG1, RABGGTB, MED4, CNTN3, GLUL, CPA1, PPP1R14A, SLC25A5, OTOR, HMBS, CAT, TCF15, PYCR1, CRYZ, SPATS1, DHX9, CDSN, MT-CO3, FDPS, NFU1, YME1L1, SRA1, H2AZ1, FDXR,
NETO2, CNGA2, TYRP1, DECR1, COL2A1, CPOX, TGM2, ATP4A, TTK, SLC38A5, TP53INP1, NME1-NME2, PTGDR, APC2, SCGB1D4, DEGS1, PLCE1, SLC12A2, COPA, MICU1, CSNK1G3, CARS1, CDC5L, ME3, MT-TD,
PSD3, TRO, TGM1, CYP24A1, FES, PC, RPS19, ATP23, SLC11A1, HSPA4, DDX5, SLC26A2, TNFRSF11A, TMF1, UQCRFS1, FDFT1, MFSD11, PXT1, PDCL2, TGM3, CBX8, ANGPTL6, HIVEP3, SPX
